Organism: Dictyostelium discoideum
Source: Gene Ontology annotations
Aspect: biological process
Evidence codes: ISS sequence or structural similarity

Genes annotated directly (1):
- gtf2f1 (transcription initiation factor IIF subunit alpha): involved in, ISS

GO term: negative regulation of protein binding
Any process that stops, prevents, or reduces the frequency, rate or extent of protein binding.
Identifier: GO:0032091
Synonyms: down regulation of protein binding; down-regulation of protein binding; downregulation of protein binding
Parent terms: is a regulation of protein binding; is a negative regulation of binding
